hepatitis
Homo sapiens, Harmonizome dataset GeneRIF Biological Term Annotations

Set type: biological term
Association: gene-biological term associations from literature-supported statements describing functions of genes
Measurement: association by literature curation

Genes (789):
A2M, ABCA4, ABCB1, ABCB11, ABCC2, ABCG2, ACBD3, ACE, ACKR1, ACKR2, ACP7, ACSL3, ADAMTS13, ADIPOQ, ADIPOR1, ADIPOR2, AFP, AGO2, AGT, AHSG, AICDA, AIM2, AIRE, AKR1B10, AKT1,
ALB, ALDH2, ALOX5, ALPL, AMBP, ANGPT2, AP1G1, APLN, APOA1, APOB, APOBEC3B, APOBEC3G, APOC1, APOC3, APOE, APOH, APOM, AQP1, AR, AREG, ARF1, ARFGAP1, ARG1, ASGR1, ATG5,
ATG7, ATM, ATP7B, ATR, AXIN1, B2M, B4GALT1, BACH1, BAX, BCHE, BCL2, BECN1, BHLHE40, BIRC3, BIRC5, BMP7, BSG, BST2, BTNL2, C1QBP, C2, C9, CALR, CAPNS1, CARD10,
CARD9, CASP1, CASP3, CASP8, CAV1, CBL, CCL2, CCL20, CCL21, CCL3, CCL3L1, CCL4, CCL5, CCN2, CCND1, CCND2, CCNG1, CCR1, CCR2, CCR4, CCR5, CD14, CD163, CD19, CD1D,
CD209, CD244, CD247, CD27, CD274, CD276, CD28, CD38, CD4, CD40, CD40LG, CD44, CD46, CD5, CD55, CD58, CD59, CD68, CD74, CD80, CD81, CD83, CD86, CDH1, CDH2,
CDK5RAP3, CDKN1A, CDKN1B, CDKN2A, CEACAM1, CEBPB, CEMIP2, CENPA, CEP164, CHI3L1, CIDEB, CIITA, CISH, CLDN1, CLDN6, CLDN9, CLEC4M, CLTC, CLU, CNP, CNR1, COL3A1, COPS5, CP, CPT1A,
CR2, CRP, CRTC2, CSF1, CSK, CSNK1A1, CTLA4, CTNNB1, CX3CR1, CXCL1, CXCL10, CXCL11, CXCL12, CXCL13, CXCL8, CXCL9, CXCR1, CXCR3, CXCR4, CXCR5, CYBA, CYP1A1, CYP27B1, CYP2A6, CYP2D6,
CYP2E1, CYP2R1, CYP3A4, DAPK1, DBT, DDB1, DDB2, DDX3X, DDX5, DDX6, DEPDC5, DFFA, DGAT1, DHCR24, DHCR7, DICER1, DKK1, DLC1, DNAJB1, DNM2, DNMT1, DNMT3A, DNMT3B, DPP4, DRD4,
DROSHA, E2F1, E2F5, EBI3, ECHS1, ECI1, EDEM1, EEF1A1, EGF, EGFR, EGR2, EGR3, EHMT2, EIF2AK2, EIF2AK3, EIF2S1, EIF3A, EIF3C, EIF4A1, EIF4EBP1, ENG, ENPP1, ENPP2, ENTPD1, EPHX1,
EPO, ERCC5, ERN1, ESR1, ETS1, ETS2, EZH2, F2, F2R, FABP1, FADD, FAP, FAS, FASLG, FASN, FCAR, FCGR2A, FCGR2B, FCGR3A, FCN2, FCRL3, FGB, FGF2, FGG, FGL2,
FLNA, FLT4, FNDC3B, FOS, FOXA2, FOXM1, FOXO1, FOXO3, FOXP3, FTH1, FTL, FURIN, FUT8, G3BP1, GABRA1, GABRB3, GADD45A, GC, GGT1, GJA1, GLI1, GNB3, GNB5, GOLM1, GOT1,
GP6, GPC3, GPS2, GPT, GPT2, GPX8, GRB2, GREM1, GSK3B, GSTM1, GSTM3, GSTP1, GSTT1, GTF2F2P1, GUSB, GZMB, GZMH, HAMP, HAVCR1, HAVCR2, HBB, HCST, HDAC3, HFE, HGF,
HHAT, HIF1A, HK2, HLA-A, HLA-B, HLA-C, HLA-DPA1, HLA-DPB1, HLA-DQA1, HLA-DQB1, HLA-DRB1, HLA-DRB3, HLA-E, HLA-G, HMGB1, HMOX1, HNF1A, HNF4A, HNRNPA2B1, HNRNPC, HNRNPD, HOXA1, HRAS, HSP90AA1, HSP90AA2P,
HSPA1A, HSPA1B, HSPA1L, HSPA5, HSPB1, HSPD1, HTR1A, ICAM1, IDO1, IDO2, IFI27, IFIH1, IFIT1, IFITM1, IFITM3, IFNA1, IFNA2, IFNAR1, IFNAR2, IFNB1, IFNG, IFNGR1, IFNGR2, IFNL1, IFNL2,
IFNL3, IFNL4, IFNLR1, IGF1, IGF2, IGFBP3, IGFBP6, IGH, IGSF8, IKBKE, IL10, IL10RA, IL10RB, IL12A, IL12B, IL16, IL17A, IL17F, IL18, IL1A, IL1B, IL1R1, IL1R2, IL1RAPL2, IL1RN,
IL2, IL20, IL21, IL21R, IL22, IL23A, IL23R, IL25, IL27, IL2RA, IL32, IL33, IL34, IL4, IL4R, IL6, IL6R, INS, IRAK1, IRF1, IRF3, IRF9, IRS1, IRS2, ISG15,
ISG20, ITGA1, ITGA2, ITGAL, ITGAX, ITPA, JAG1, JAK1, JUN, KAT2A, KCTD9, KIF1B, KIR2DL1, KIR2DL2, KIR2DL3, KIR2DS2, KIR2DS3, KIR3DL1, KLF15, KLRB1, KLRC1, KLRD1, KLRG1, KLRK1, KNG1,
KRAS, KRT18, KRT8, LAMB2, LAMTOR5, LASP1, LCK, LCN2, LDLR, LEF1, LEP, LGALS9, LIN28A, LIN28B, LMAN1, LMBRD1, LOC100128356, LRAT, LTA, LTBR, MAF, MAGEA3, MAGEA4, MAP2K1, MAP2K7,
MAP3K14, MAP3K2, MAPK1, MAPK14, MAPK3, MAPK8, MAPKAPK3, MASP1, MASP2, MAT2A, MAVS, MBL2, MCL1, MCM2, MDM2, MGMT, MICA, MICB, MIF, MIR1-1, MIR101-1, MIR106B, MIR107, MIR122, MIR1231,
MIR125A, MIR125B1, MIR143, MIR152, MIR155, MIR17HG, MIR181A1, MIR181C, MIR193B, MIR196A2, MIR208B, MIR21, MIR210, MIR215, MIR218-1, MIR218-2, MIR219A1, MIR22, MIR221, MIR223, MIR26B, MIR27A, MIR373, MIR449A, MIR499A,
MIR520B, MIR581, MIR758, MIR942, MKI67, MKNK1, MLH1, MMP10, MMP14, MMP2, MMP3, MMP9, MOB1A, MOV10, MPO, MRC1, MSR1, MTA1, MTDH, MTHFR, MTOR, MTTP, MUC1, MUC16, MX1,
MYC, MYD88, MYLK3, NAMPT, NAT2, NCR1, NCR3, NEDD4, NEWENTRY, NFAT5, NFE2L2, NFKB1, NFKBIB, NLRP3, NLRX1, NOS2, NOS3, NOTCH1, NPC1L1, NPHS1, NPM1, NPPB, NR0B2, NR1H3, NR2F1,
NR4A1, NR5A2, NRF1, NT5E, NUAK2, OAS1, OAS2, OCLN, OGG1, OPRD1, ORM1, P2RX7, PARP1, PCBP2, PCLAF, PDCD1, PDCD1LG2, PDCD6IP, PDGFB, PDGFRB, PDZK1, PECAM1, PEPD, PGR, PHB1,
PHGDH, PI4KA, PI4KB, PIAS1, PIAS3, PIGR, PIK3C3, PIK3CA, PIN1, PITX1, PLA1A, PLA2G4A, PLAU, PLAUR, PLEKHA8, PLIN3, PLK1, PMM1, PNPLA3, POLB, POLR3H, POMC, PON1, PPARA, PPARG,
PPARGC1A, PPIA, PPP3CA, PRF1, PRKAB1, PRKN, PRKRA, PRMT1, PSMB9, PSME3, PTBP1, PTEN, PTGES, PTGS1, PTGS2, PTK2, PTPA, PTPN22, PTPRC, PTPRO, PTPRT, PTTG1IP, RAB18, RAB5A, RAB9A,
RACK1, RAD23B, RAD51, RAF1, RAP1B, RARB, RARRES2, RB1, RBP1, RBP4, RCOR3, RELA, RETN, REX1BD, REXO1L1P, RHOC, RIGI, RNASEL, RORA, RORC, RPA1, RPS17, RPS6KB1, RRAS, RSAD2,
RXRA, S100B, SAA1, SCARB1, SCD, SCNN1A, SDC1, SEMA4D, SEPSECS, SERPINA1, SERPINA12, SERPINA6, SERPINB3, SERPINB4, SFPQ, SFRP1, SFRP2, SFRP5, SFTPD, SH2D1A, SH3KBP1, SHC1, SIAH1, SIGMAR1, SIRPA,
SIRT1, SKP2, SLC10A1, SLC28A2, SLC28A3, SLC2A2, SLC38A2, SLCO1B1, SMAD3, SMOC1, SMPD1, SMYD3, SOCS1, SOCS3, SOCS7, SOD2, SP1, SPP1, SRC, SREBF1, SRPK1, SRPK2, SSB, STAT1, STAT3,
STAT4, STAT6, STEAP4, STING1, TAF1A, TANK, TAP1, TAP2, TBK1, TBX21, TCEA1, TCF19, TERT, TFRC, TGFA, TGFB1, TGFBR3, TGOLN2, THBS1, TIA1, TICAM1, TIGIT, TIMP1, TIMP2, TIPE2,
TJP1, TKFC, TLR2, TLR3, TLR4, TLR7, TLR8, TLR9, TMPRSS2, TMSB4X, TNF, TNFRSF10A, TNFRSF10B, TNFRSF11B, TNFRSF12A, TNFRSF1A, TNFRSF1B, TNFRSF6B, TNFRSF8, TNFSF10, TNFSF13B, TNFSF4, TOMM40, TOMM70, TP53,
TP73, TPMT, TRB, TRDMT1, TRIM22, TRIM25, TRIM26, TSC1, TUBA1C, UBC, UGCG, UGT1A1, UGT1A6, UGT1A7, UHRF2, UROD, USP18, VAPA, VCAM1, VCP, VDR, VEGFA, VIM, VIPR1, VPS4A,
VRK1, VSIG4, VWF, WNT5A, XPO1, XPO4, XRCC1, YAP1, YBX1, YWHAE, ZC3H12A, ZC3HAV1, ZFP36, ZNF136
